# Familial Thoracic Aortic Aneurysm 10

Organism: Rattus norvegicus
Source: Rat Genome Database disease ontology annotations
Evidence codes: ISO sequence orthology

Genes annotated directly (2):
- Col5a2 (collagen type V alpha 2 chain): ISO from ClinVar
- Lox (lysyl oxidase): ISO from OMIM

Identifier: DOID:9000442
Synonyms: AAT10; AORTIC ANEURYSM, FAMILIAL THORACIC 10; LOX-RELATED CONDITION; LOX-RELATED DISORDER; LOX-RELATED DISORDERS; thoracic aortic aneurysm-10
Parent terms: is a thoracic aortic aneurysm
